# EPILEPTIC ENCEPHALOPATHY, EARLY INFANTILE, 2

Organism: Homo sapiens
Source: DisGeNET, all sources
Class: Disease or Syndrome

Score 0.3 or more (1):
CDKL5

Score 0.1 to 0.3 (4):
GABRG2, SCN1A, SCN1B, PCDH19

Score below 0.1, mostly text-mined (51):
- SCN2A (sodium voltage-gated channel alpha subunit 2)
- SCN9A (sodium voltage-gated channel alpha subunit 9)
- GABRA1 (gamma-aminobutyric acid type A receptor subunit alpha1)
- PVALB (parvalbumin)
- STXBP1 (syntaxin binding protein 1)
- GABRB3 (gamma-aminobutyric acid type A receptor subunit beta3)
- KCNQ2 (potassium voltage-gated channel subfamily Q member 2)
- SCN2B (sodium voltage-gated channel beta subunit 2)
- SCN8A (sodium voltage-gated channel alpha subunit 8)
- SST (somatostatin)
- ACHE (acetylcholinesterase (Yt blood group))
- ADRA1D (adrenoceptor alpha 1D)
- ALDH7A1 (aldehyde dehydrogenase 7 family member A1)
- CACNA1A (calcium voltage-gated channel subunit alpha1 A)
- CHD2 (chromodomain helicase DNA binding protein 2)
- CYP2C19 (cytochrome P450 family 2 subfamily C member 19)
- E2F1 (E2F transcription factor 1)
- EPHA5 (EPH receptor A5)
- FOXG1 (forkhead box G1)
- FOXM1 (forkhead box M1)
- MTOR (mechanistic target of rapamycin kinase)
- GABPA (GA binding protein transcription factor subunit alpha)
- GABRA2 (gamma-aminobutyric acid type A receptor subunit alpha2)
- GABRD (gamma-aminobutyric acid type A receptor subunit delta)
- GAPDH (glyceraldehyde-3-phosphate dehydrogenase)
- OPN1MW (opsin 1, medium wave sensitive)
- IGF1 (insulin like growth factor 1)
- KCNQ3 (potassium voltage-gated channel subfamily Q member 3)
- MECP2 (methyl-CpG binding protein 2)
- NFE2L2 (NFE2 like bZIP transcription factor 2)
- POLG (DNA polymerase gamma, catalytic subunit)
- RPS19 (ribosomal protein S19)
- SCN7A (sodium voltage-gated channel alpha subunit 7)
- SLC2A1 (solute carrier family 2 member 1)
- SLC12A2 (solute carrier family 12 member 2)
- TLR1 (toll like receptor 1)
- VIP (vasoactive intestinal peptide)
- CACNA1G (calcium voltage-gated channel subunit alpha1 G)
- GPR55 (G protein-coupled receptor 55)
- HDAC4 (histone deacetylase 4)
- GPHN (gephyrin)
- B3GNT2 (UDP-GlcNAc:betaGal beta-1,3-N-acetylglucosaminyltransferase 2)
- TSPYL4 (TSPY like 4)
- EJM2 (epilepsy, juvenile myoclonic 2)
- SLC12A5 (solute carrier family 12 member 5)
- PRRT2 (proline rich transmembrane protein 2)
- QTGAL (queuosine-tRNA galactosyltransferase)
- ARX (aristaless related homeobox)
- OPN1MW2 (opsin 1, medium wave sensitive 2)
- LINC01672 (long independently transcribed non-coding RNA 1672)
- OPN1MW3 (opsin 1, medium wave sensitive 3)

UMLS: C1839333
